# glycosylphosphatidylinositol-N-acetylglucosaminyltransferase (GPI-GnT) complex

Organism: Arabidopsis thaliana
Source: Gene Ontology annotations
Aspect: cellular component
Evidence codes: IBA biological aspect of ancestor; IEA electronic annotation; TAS traceable author statement

An enzyme complex that catalyzes the transfer of GlcNAc from UDP-GlcNAc to an acceptor phosphatidylinositol, the first step in the production of GPI anchors for cell surface proteins. The complex contains PIG-A, PIG-C, PIG-H, PIG-Q, PIG-P, and DPM2 in human, and Eri1p, Gpi1p, Gpi2p, Gpi15p, Gpi19p, and Spt14p in budding yeast.

Genes annotated directly (3):
- AT4G35530 (phosphatidylinositolglycan-like protein): part of, IEA
- SETH1 (phosphatidylinositolglycan synthase family protein): part of, TAS PMID:14671020; IBA
- SETH2 (UDP-Glycosyltransferase superfamily protein): part of, IEA; IBA

Identifier: GO:0000506
Synonyms: GPI-GlcNAc transferase complex; GPI-GnT complex; GPI-N-acetylglucosaminyltransferase complex
Parent terms: is a membrane protein complex; is a endoplasmic reticulum protein-containing complex; is a transferase complex; part of endoplasmic reticulum membrane
